interleukin-1 receptor activity
Xenopus tropicalis, Gene Ontology annotations

Combining with interleukin-1 to initiate a change in cell activity. Interleukin-1 is produced mainly by activated macrophages and is involved in the inflammatory response.

Identifier: GO:0004908
Synonyms: IL-1 receptor activity; IL-1R
Parent terms: is a cytokine receptor activity
Child terms with annotated genes: interleukin-1, type II, blocking receptor activity (1)
Aspect: molecular function
Evidence codes: IBA biological aspect of ancestor; IEA electronic annotation

Genes annotated directly (4):
- il1rap (interleukin 1 receptor accessory protein): enables, IEA; IBA
- il1r2 (interleukin 1 receptor type 2): enables, IEA; IBA
- il1r1 (interleukin 1 receptor type 1 gene 1): enables, IEA
- il18rap (interleukin 18 receptor accessory protein): enables, IEA
